Organism: Sus scrofa
Source: Gene Ontology annotations
Aspect: cellular component
Evidence codes: IBA biological aspect of ancestor; IEA electronic annotation

Genes annotated directly (5):
- DAGLA (diacylglycerol lipase alpha): is active in, IBA | located in, IEA
- SGCE (sarcoglycan epsilon): located in, IEA
- LAMP5: located in, IEA
- KCNC1 (potassium voltage-gated channel subfamily C member 1): is active in, IBA | located in, IEA
- MPP2 (MAGUK p55 scaffold protein 2): located in, IEA

Genes annotated directly: is active in, IBA (13):
- AKAP5 (A-kinase anchoring protein 5)
- GABRA1 (gamma-aminobutyric acid type A receptor subunit alpha1)
- GABRA3 (gamma-aminobutyric acid type A receptor subunit alpha3)
- GABRA4 (gamma-aminobutyric acid type A receptor subunit alpha4)
- GABRA5 (gamma-aminobutyric acid type A receptor subunit alpha5)
- GABRA6 (gamma-aminobutyric acid type A receptor subunit alpha6)
- GABRE (gamma-aminobutyric acid type A receptor subunit epsilon)
- GABRG1 (gamma-aminobutyric acid type A receptor subunit gamma1)
- GABRG3 (gamma-aminobutyric acid type A receptor subunit gamma3)
- KCNB1 (potassium voltage-gated channel subfamily B member 1)
- KCNC2 (potassium voltage-gated channel subfamily C member 2)
- KCNC3 (potassium voltage-gated channel subfamily C member 3)
- KCNC4 (potassium voltage-gated channel subfamily C member 4)

Further genes annotated to more specific terms (8):
- CLCN2 (chloride voltage-gated channel 2)
- SHISA8 (shisa family member 8)
- GPER1 (G protein-coupled estrogen receptor 1)
- ICAM5 (intercellular adhesion molecule 5)
- SHISA7 (shisa family member 7)
- ATP6AP2 (ATPase H+ transporting accessory protein 2)
- TRPV1 (transient receptor potential cation channel subfamily V member 1)
- SHISA9 (shisa family member 9)

GO term: dendrite membrane
The portion of the plasma membrane surrounding a dendrite.
Identifier: GO:0032590
Parent terms: is a neuron projection membrane; part of dendrite
Child terms with annotated genes: dendritic spine membrane (9)
